# CYP2E1 reactions

Organism: Homo sapiens
Source: Harmonizome dataset Reactome Pathways 2014
Set type: pathway

Genes (11):
CYP2B6, CYP2F1, CYP2D6, CYP2A6, CYP2C19, CYP2S1, CYP2E1, CYP2A13, CYP2A7, CYP2C9, CYP2C8

Link: http://www.reactome.org/PathwayBrowser/#/R-HSA-211999
